# interleukin-18 receptor binding

Organism: Canis lupus familiaris
Source: Gene Ontology annotations
Aspect: molecular function
Evidence codes: ISS sequence or structural similarity

Binding to an interleukin-18 receptor.

Genes annotated directly (1):
- IL18 (interleukin 18): enables, ISS

Identifier: GO:0045515
Parent terms: is a cytokine receptor binding
